Tp53
Rattus norvegicus, miEAA, miRTarBase mature

microRNAs (5):
rno-miR-181a-5p, rno-miR-30a-5p, rno-miR-30b-5p, rno-miR-30c-5p, rno-miR-34a-5p
